Organism: Homo sapiens
Source: Enrichr library DisGeNET
Set type: genes associated with a disease
Resource: https://www.disgenet.org

Genes (22):
AIFM1, BDNF, CACNA1A, COCH, DKK1, DSPP, IFNA2, JAK2, KCNQ4, MFN2, MPL, NAGA, NF2, NR4A2, OSBPL2, P2RX2, SDHB, SDHC, SDHD, TET2, TMC1, VHL

Gene set: Tinnitus
